# mRNA base-pairing translational repressor activity (GO:1903231)

Organism: Mus musculus
Source: miEAA, GO Annotations mature

microRNAs (101):
mmu-miR-124-3p, mmu-miR-106a-5p, mmu-miR-302a-3p, mmu-miR-221-3p, mmu-miR-200b-3p, mmu-miR-365-3p, mmu-miR-208a-3p, mmu-miR-199b-3p, mmu-miR-126a-3p, mmu-let-7f-5p, mmu-miR-20a-5p, mmu-miR-466e-3p, mmu-miR-499-5p, mmu-miR-26a-5p, mmu-miR-25-3p, mmu-miR-320-3p, mmu-miR-152-3p, mmu-miR-17-3p, mmu-miR-326-3p, mmu-miR-34a-5p, mmu-miR-223-3p, mmu-miR-199a-3p, mmu-miR-350-3p, mmu-miR-873a-5p, mmu-miR-181a-5p,
mmu-miR-27a-3p, mmu-miR-99a-5p, mmu-miR-17-5p, mmu-miR-125a-5p, mmu-miR-31-5p, mmu-miR-133b-3p, mmu-miR-466g, mmu-miR-10b-5p, mmu-let-7e-5p, mmu-miR-16-5p, mmu-miR-29b-1-5p, mmu-miR-146a-5p, mmu-miR-429-3p, mmu-miR-181c-5p, mmu-miR-32-5p, mmu-miR-1a-3p, mmu-miR-214-3p, mmu-miR-290b-5p, mmu-miR-375-3p, mmu-miR-431-5p, mmu-miR-505-5p, mmu-miR-128-3p, mmu-miR-467b-5p, mmu-miR-10a-3p, mmu-miR-191-5p,
mmu-miR-133a-3p, mmu-miR-335-5p, mmu-miR-466a-3p, mmu-miR-103-3p, mmu-miR-93-5p, mmu-miR-487b-3p, mmu-miR-144-3p, mmu-miR-33-5p, mmu-miR-483-3p, mmu-miR-9-5p, mmu-miR-24-3p, mmu-miR-126a-5p, mmu-miR-106b-5p, mmu-miR-92a-3p, mmu-miR-23a-3p, mmu-miR-30b-5p, mmu-miR-204-5p, mmu-miR-210-3p, mmu-miR-98-5p, mmu-miR-138-5p, mmu-miR-674-5p, mmu-miR-155-5p, mmu-miR-351-5p, mmu-miR-140-5p, mmu-miR-122-5p,
mmu-miR-511-5p, mmu-miR-20b-5p, mmu-miR-687, mmu-miR-143-3p, mmu-miR-145a-5p, mmu-miR-19b-3p, mmu-miR-223-5p, mmu-miR-208b-3p, mmu-miR-22-3p, mmu-miR-15b-5p, mmu-miR-211-5p, mmu-miR-224-5p, mmu-miR-96-5p, mmu-miR-195a-5p, mmu-miR-135a-5p, mmu-miR-15a-5p, mmu-miR-21a-5p, mmu-miR-29b-3p, mmu-miR-29a-3p, mmu-miR-379-5p, mmu-miR-199b-5p, mmu-miR-199a-5p, mmu-miR-19a-3p, mmu-miR-7116-5p, mmu-miR-142a-3p,
mmu-miR-497a-5p
